Organism: Danio rerio
Source: ZFIN single-gene phenotypes, by affected structure or process
Aspect: biological process

Genes whose perturbation gives this phenotype (1):
- ttn.2 (titin, tandem duplicate 2): (disrupted) ttn.2<m171/m171> (AB) ZDB-PUB-020122-5

Phenotype: regulation of blood pressure
Any process that modulates the force with which blood travels through the circulatory system. The process is controlled by a balance of processes that increase pressure and decrease pressure.
Identifier: GO:0008217
Synonyms: blood pressure regulation
Parent terms: is a regulation of biological quality; part of blood circulation
